# extrinsic component of plasma membrane

Organism: Homo sapiens
Source: Harmonizome dataset GO Cellular Component Annotations 2015
Set type: cellular component

The component of a plasma membrane consisting of gene products and protein complexes that are loosely bound to one of its surfaces, but not integrated into the hydrophobic region. (Gene Ontology, GO_0019897)

Genes (86):
DNAJA3, ERRFI1, SNX9, CUBN, SERPINE2, JAK2, SRC, LCK, ESYT2, STYK1, FER, TYK2, FGR, AAK1, LYN, PTK6, TIAM1, ABL2, APOE, BLK, STOML2, SNX18, EPN3, NLRP10, PTK2B,
FYN, ZAP70, S100A10, FARP1, MATK, TGM3, RAC1, ST14, PCSK9, ESYT3, NUMB, FES, SCUBE1, BTK, SYTL2, PTK2, SYTL3, CAV2, BMX, DLG4, DTNA, SYK, ANXA2, ARSA, KCNAB2,
HCK, CYTH3, MFGE8, CSK, RS1, ABL1, CYLD, PLG, IQGAP1, FERMT2, JAK3, TXK, ALOX15, JAK1, FCN1, EEA1, SNX5, CNR2, KCNAB1, KRAS, KCNIP1, RACGAP1, TEC, CYTH1, FRK,
TNK1, USP8, ITK, YES1, H2BC1, SYTL1, SRMS, S100A6, TNK2, CDK16, CRIPTO

Link: http://amigo.geneontology.org/amigo/term/GO:0019897
